GO0000801 central element
Mus musculus, miEAA, miRWalk GO mature

microRNAs (2):
- mmu-miR-124-3p
- mmu-miR-301b-3p
